metal resistance: decreased (manganese(II) sulfate)
Saccharomyces cerevisiae S288C, Saccharomyces Genome Database phenotype annotations

Parent terms: is a metal resistance: decreased

Genes whose perturbation gives this phenotype (1):
- MTM1 (Mtm1p): null, classical genetics, increased sensitivity relative to wt cells PMID:33872833
